# 18056454-Table1

Organism: Homo sapiens
Source: Harmonizome dataset GeneSigDB Published Gene Signatures
Set type: PubMedID
Association: gene-PubMedID associations by PubMedID of publication reporting gene signature
Measurement: association by data aggregation

Genes (28):
- EID2 (EP300 interacting inhibitor of differentiation 2)
- EDN1 (endothelin 1)
- CDKN1B (cyclin dependent kinase inhibitor 1B)
- SIPA1L2 (signal induced proliferation associated 1 like 2)
- CENPF (centromere protein F)
- CDC25A (cell division cycle 25A)
- NF1 (neurofibromin 1)
- SMAD1 (SMAD family member 1)
- MXI1 (MAX interactor 1, dimerization protein)
- INSYN2B (inhibitory synaptic factor family member 2B)
- CDKN1C (cyclin dependent kinase inhibitor 1C)
- ELF4 (E74 like ETS transcription factor 4)
- RDH11 (retinol dehydrogenase 11)
- AREG (amphiregulin)
- SPESP1 (sperm equatorial segment protein 1)
- CDK5R1 (cyclin dependent kinase 5 regulatory subunit 1)
- OSMR (oncostatin M receptor)
- NASP (nuclear autoantigenic sperm protein)
- SKP2 (S-phase kinase associated protein 2)
- NAMPT (nicotinamide phosphoribosyltransferase)
- LAMP3 (lysosome associated membrane protein 3)
- CEP43 (centrosomal protein 43)
- DNAJA2 (DnaJ heat shock protein family (Hsp40) member A2)
- CXCL1 (C-X-C motif chemokine ligand 1)
- TGFB1 (transforming growth factor beta 1)
- SSR1 (signal sequence receptor subunit 1)
- PAFAH1B1 (platelet activating factor acetylhydrolase 1b regulatory subunit 1)
- ARTN (artemin)

Study: PMID:18056454
Link: http://genesigdb.org/genesigdb/signaturedetail.jsp?signatureId=18056454-Table1
